GO term: carbon-nitrogen ligase activity, with glutamine as amido-N-donor
Species: Gallus gallus
Database: Gene Ontology annotations
Description: Catalysis of the transfer of the amide nitrogen of glutamine to a substrate. Usually composed of two subunits or domains, one that first hydrolyzes glutamine, and then transfers the resulting ammonia to the second subunit (or domain), where it acts as a source of nitrogen.
Identifier: GO:0016884
Parent terms: is a ligase activity, forming carbon-nitrogen bonds
Child terms with annotated genes: GMP synthase (glutamine-hydrolyzing) activity (1); NAD+ synthase (glutamine-hydrolyzing) activity (1); asparagine synthase (glutamine-hydrolyzing) activity (1); carbamoyl-phosphate synthase (glutamine-hydrolyzing) activity (2); glutaminyl-tRNA synthase (glutamine-hydrolyzing) activity (2)
Aspect: molecular function
Evidence codes: IEA electronic annotation

Genes annotated directly (2):
- GATB (glutamyl-tRNA amidotransferase subunit B): enables, IEA
- QRSL1 (glutaminyl-tRNA amidotransferase subunit QRSL1): enables, IEA

Further genes annotated to more specific terms (5):
CPS1, CAD, NADSYN1, GMPS, ASNS
